Organism: Canis lupus familiaris
Source: Gene Ontology annotations
Aspect: molecular function
Evidence codes: IBA biological aspect of ancestor; IEA electronic annotation

Genes annotated directly (1):
- ALDH9A1: enables, IEA; IBA

GO term: 4-trimethylammoniobutyraldehyde dehydrogenase (NAD+) activity
Catalysis of the reaction: 4-(trimethylamino)butanal + NAD+ + H2O = 4-(trimethylamino)butanoate + NADH + 2 H+.
Identifier: GO:0047105
Parent terms: is a aldehyde dehydrogenase (NAD+) activity
